Proteins Involved in Werner Syndrome (Adult Progeria)
Homo sapiens, Enrichr library Elsevier Pathway Collection

Set type: genes taking part in a curated pathway
Resource: http://www.transgene.ru/disease-pathways/

Genes (13):
NR1I3, FN1, NFIC, NBN, LMNA, TP53, ICAM1, WRN, KAT5, ATM, SERPINE1, INS, CAT
